Organism: Homo sapiens
Source: miEAA, NPInter mature

microRNAs (31):
- hsa-miR-103a-2-5p
- hsa-miR-1224-3p
- hsa-miR-1260a
- hsa-miR-1260b
- hsa-miR-147a
- hsa-miR-196b-3p
- hsa-miR-2909
- hsa-miR-29b-1-5p
- hsa-miR-29b-2-5p
- hsa-miR-30c-1-3p
- hsa-miR-30c-2-3p
- hsa-miR-3167
- hsa-miR-32-3p
- hsa-miR-320b
- hsa-miR-340-3p
- hsa-miR-342-3p
- hsa-miR-373-3p
- hsa-miR-432-3p
- hsa-miR-4323
- hsa-miR-4330
- hsa-miR-491-3p
- hsa-miR-518c-3p
- hsa-miR-548c-3p
- hsa-miR-551b-3p
- hsa-miR-576-3p
- hsa-miR-601
- hsa-miR-605-5p
- hsa-miR-616-3p
- hsa-miR-657
- hsa-miR-876-5p
- hsa-miR-877-3p

microRNA set: EPB41
